microRNA set: NDUFB5
Species: Homo sapiens
Database: miEAA, NPInter mature

microRNAs (52):
- hsa-miR-100-3p
- hsa-miR-106a-3p
- hsa-miR-106b-3p
- hsa-miR-10a-3p
- hsa-miR-1248
- hsa-miR-1286
- hsa-miR-130b-3p
- hsa-miR-138-2-3p
- hsa-miR-141-3p
- hsa-miR-145-3p
- hsa-miR-154-3p
- hsa-miR-181b-3p
- hsa-miR-1910-5p
- hsa-miR-200a-3p
- hsa-miR-202-3p
- hsa-miR-20b-3p
- hsa-miR-2116-3p
- hsa-miR-22-3p
- hsa-miR-26a-2-3p
- hsa-miR-302d-3p
- hsa-miR-30a-3p
- hsa-miR-30d-3p
- hsa-miR-30e-3p
- hsa-miR-3117-3p
- hsa-miR-3163
- hsa-miR-3169
- hsa-miR-3199
- hsa-miR-335-3p
- hsa-miR-337-3p
- hsa-miR-371a-3p
- hsa-miR-373-3p
- hsa-miR-376a-3p
- hsa-miR-376b-3p
- hsa-miR-4262
- hsa-miR-4267
- hsa-miR-4273
- hsa-miR-4328
- hsa-miR-4644
- hsa-miR-487a-3p
- hsa-miR-493-3p
- hsa-miR-508-3p
- hsa-miR-515-3p
- hsa-miR-519e-3p
- hsa-miR-520b-3p
- hsa-miR-520c-3p
- hsa-miR-526b-3p
- hsa-miR-629-3p
- hsa-miR-671-3p
- hsa-miR-766-3p
- hsa-miR-93-3p
- hsa-miR-99a-3p
- hsa-miR-99b-3p
